Organism: Homo sapiens
Source: DisGeNET, curated associations
Class: Cell or Molecular Dysfunction

Associated genes (14):
- BRCA1 (BRCA1 DNA repair associated): score 0.30; CTD; 1 papers
- CAT (catalase): score 0.30; CTD; 1 papers
- CD40LG (CD40 ligand): score 0.30; CTD; 1 papers
- DDX11 (DEAD/H-box helicase 11): score 0.30; CTD; 1 papers
- DFFB (DNA fragmentation factor subunit beta): score 0.30; CTD; 1 papers
- EZH2 (enhancer of zeste 2 polycomb repressive complex 2 subunit): score 0.30; CTD; 1 papers
- GSTM1 (glutathione S-transferase mu 1): score 0.30; CTD; 1 papers
- H2AX (H2A.X variant histone): score 0.30; CTD; 1 papers
- IL4 (interleukin 4): score 0.30; CTD; 1 papers
- MYC (MYC proto-oncogene, bHLH transcription factor): score 0.30; CTD; 1 papers
- NFE2L2 (NFE2 like bZIP transcription factor 2): score 0.30; CTD; 1 papers
- SUV39H1 (SUV39H1 histone lysine methyltransferase): score 0.30; CTD; 1 papers
- EHMT2 (euchromatic histone lysine methyltransferase 2): score 0.30; CTD; 1 papers
- CDKN2B-AS1 (CDKN2B and CDKN2A antisense cis and trans regulatory RNA 1): score 0.30; CTD; 1 papers

Disease: Chromosome Breaks
UMLS: C0333704
